visceral motor neuron differentiation
Sus scrofa, Gene Ontology annotations

The process in which neuroepithelial cells in the neural tube acquire specialized structural and/or functional features of visceral motor neurons. Visceral motor neurons innervate glandular targets and are responsible for transmission of motor impulses from the brain to the periphery. Differentiation includes the processes involved in commitment of a cell to a specific fate.

Identifier: GO:0021524
Parent terms: is a spinal cord motor neuron differentiation
Aspect: biological process
Evidence codes: IEA electronic annotation

Genes annotated directly (1):
- TBX20 (T-box transcription factor 20): involved in, IEA
